microRNA set: ciliary neurotrophic factor binding (GO:0070119)
Species: Mus musculus
Database: miEAA, GO Annotations indirect mature

microRNAs (1):
mmu-miR-155-5p
